# positive regulation of fever generation

Organism: Mus musculus
Source: Gene Ontology annotations
Aspect: biological process
Evidence codes: IDA direct assay; IMP mutant phenotype; ISO sequence orthology

Any process that activates or increases the frequency, rate, or extent of fever generation.

Genes annotated directly (7):
- Ptgs2 (prostaglandin-endoperoxide synthase 2): involved in, IDA PMID:19940926; ISO
- Tnf (tumor necrosis factor): involved in, IDA PMID:19940926
- Ptger3 (prostaglandin E receptor 3 (subtype EP3)): involved in, IMP PMID:19940926
- Il1b (interleukin 1 beta): involved in, IDA PMID:19940926
- Ccl5 (C-C motif chemokine ligand 5): involved in, ISO
- Ccr5 (C-C motif chemokine receptor 5): involved in, ISO
- Cnr1 (cannabinoid receptor 1): involved in, ISO

Further genes annotated to more specific terms (2):
- Tnfrsf11a (tumor necrosis factor receptor superfamily, member 11a, NFKB activator)
- Tnfsf11 (tumor necrosis factor (ligand) superfamily, member 11)

Identifier: GO:0031622
Synonyms: positive regulation of pyrexia; up regulation of fever; up-regulation of fever; upregulation of fever
Parent terms: is a positive regulation of acute inflammatory response; is a regulation of fever generation; is a positive regulation of heat generation
Regulates: positively regulates fever generation
Child terms with annotated genes: positive regulation of fever generation by positive regulation of prostaglandin secretion (2)
